neurodegeneration with ataxia, dystonia, and gaze palsy, childhood-onset
Drosophila melanogaster, Alliance of Genome Resources disease annotations

A neurodegenerative disease that is characterized by onset of gait ataxia, cognitive decline, and gaze palsy in the first or second decades and that has material basis in homozygous mutation in the SQSTM1 gene on chromosome 5q35.

Identifier: DOID:0081364
Synonyms: NADGP
Parent terms: is a neurodegenerative disease
Evidence codes: IEA electronic annotation

Associated genes (1):
- ref(2)P (refractory to sigma P): implicated, CEC (P{TRiP.HMS00938}unspecified) PMID:33557921; CEC (P{TRiP.HMS00551}unspecified) PMID:33557921; CEA (P{TRiP.HMS00551}unspecified) PMID:33557921; 1 more | implicated via orthology, IEA based on SQSTM1 (Hsa)
